resistance to chemicals: decreased (2,4-dichlorophenol)
Saccharomyces cerevisiae S288C, Saccharomyces Genome Database phenotype annotations

Parent terms: is a resistance to chemicals: decreased

Genes whose perturbation gives this phenotype (131):
- ADE12 (adenylosuccinate synthase): null, systematic mutation set PMID:20967895
- AEP1 (Aep1p): null, systematic mutation set PMID:20967895
- AFG3 (AAA family ATPase AFG3): null, systematic mutation set PMID:20967895
- ANB1 (translation elongation factor eIF-5A): null, systematic mutation set PMID:20967895
- ARO1 (pentafunctional protein ARO1p): null, systematic mutation set PMID:20967895
- ARO7 (chorismate mutase ARO7): null, systematic mutation set PMID:20967895
- ATG16 (Atg16p): null, systematic mutation set PMID:20967895
- ATP25 (Atp25p): null, systematic mutation set PMID:20967895
- ATP5 (F1F0 ATP synthase subunit 5): null, systematic mutation set PMID:20967895
- ATP7 (F1F0 ATP synthase subunit d): null, systematic mutation set PMID:20967895
- AVL9 (Avl9p): null, systematic mutation set PMID:20967895
- BUD31 (U2 snRNP complex subunit BUD31): null, systematic mutation set PMID:20967895
- CBP2 (Cbp2p): null, systematic mutation set PMID:20967895
- CCM1 (Ccm1p): null, systematic mutation set PMID:20967895
- CEM1 (fatty acid synthase CEM1): null, systematic mutation set PMID:20967895
- CYC8 (transcription regulator CYC8): null, systematic mutation set PMID:20967895
- DCG1 (Dcg1p): null, systematic mutation set PMID:20967895
- DHH1 (DExD/H-box ATP-dependent RNA helicase DHH1): null, systematic mutation set PMID:20967895
- DIA4 (putative serine--tRNA ligase DIA4): null, systematic mutation set PMID:20967895
- DOC1 (anaphase promoting complex subunit DOC1): null, systematic mutation set PMID:20967895
- DSS1 (exoribonuclease II): null, systematic mutation set PMID:20967895
- ERG28 (Erg28p): null, systematic mutation set PMID:20967895
- ERG3 (C-5 sterol desaturase): null, systematic mutation set PMID:20967895
- EUG1 (protein disulfide isomerase EUG1): null, systematic mutation set PMID:20967895
- EXO5 (Exo5p): null, systematic mutation set PMID:20967895
- FLX1 (flavin adenine dinucleotide transporter FLX1): null, systematic mutation set PMID:20967895
- FZO1 (mitofusin): null, systematic mutation set PMID:20967895
- GEP3 (Gep3p): null, systematic mutation set PMID:20967895
- GET2 (GET complex subunit GET2): null, systematic mutation set PMID:20967895
- GGC1 (Ggc1p): null, systematic mutation set PMID:20967895
- GIN4 (protein kinase GIN4): null, systematic mutation set PMID:20967895
- GLO3 (ADP-ribosylation factor GTPase-activating protein): null, systematic mutation set PMID:20967895
- HDA2 (Hda2p): null, systematic mutation set PMID:20967895
- HER2 (glutamyl-tRNA(Gln) amidotransferase subunit HER2): null, systematic mutation set PMID:20967895
- HTB2 (histone H2B): null, systematic mutation set PMID:20967895
- IFM1 (translation initiation factor 2): null, systematic mutation set PMID:20967895
- ILV1 (threonine ammonia-lyase ILV1): null, systematic mutation set PMID:20967895
- ISA1 (Fe-binding Fe/S cluster assembly protein ISA1): null, systematic mutation set PMID:20967895
- KNH1 (Knh1p): null, systematic mutation set PMID:20967895
- MCT1: null, systematic mutation set PMID:20967895
- MDM10 (Mdm10p): null, systematic mutation set PMID:20967895
- MDM20 (Mdm20p): null, systematic mutation set PMID:20967895
- MET7 (tetrahydrofolate synthase): null, systematic mutation set PMID:20967895
- MHR1 (mitochondrial 54S ribosomal protein mL67 MHR1): null, systematic mutation set PMID:20967895
- MIP1 (DNA-directed DNA polymerase gamma MIP1): null, systematic mutation set PMID:20967895
- MMM1 (ERMES complex subunit MMM1): null, systematic mutation set PMID:20967895
- MRM1 (Mrm1p): null, systematic mutation set PMID:20967895
- MRP10 (mitochondrial 37S ribosomal protein mS37 MRP10): null, systematic mutation set PMID:20967895
- MRP17 (mitochondrial 37S ribosomal protein bS6m MRP17): null, systematic mutation set PMID:20967895
- MRP20 (mitochondrial 54S ribosomal protein uL23m MRP20): null, systematic mutation set PMID:20967895
- MRP21 (mitochondrial 37S ribosomal protein bS21m MRP21): null, systematic mutation set PMID:20967895
- MRP51 (mitochondrial 37S ribosomal protein bS1m MRP51): null, systematic mutation set PMID:20967895
- MRP7 (mitochondrial 54S ribosomal protein bL27m MRP7): null, systematic mutation set PMID:20967895
- MRPL10 (mitochondrial 54S ribosomal protein uL15m MRPL10): null, systematic mutation set PMID:20967895
- MRPL13 (mitochondrial 54S ribosomal protein mL50 MRPL13): null, systematic mutation set PMID:20967895
- MRPL17 (mitochondrial 54S ribosomal protein mL46 MRPL17): null, systematic mutation set PMID:20967895
- MRPL22 (mitochondrial 54S ribosomal protein uL22m MRPL22): null, systematic mutation set PMID:20967895
- MRPL32 (mitochondrial 54S ribosomal protein bL32m MRPL32): null, systematic mutation set PMID:20967895
- MRPL33 (mitochondrial 54S ribosomal protein uL30m MRPL33): null, systematic mutation set PMID:20967895
- MRPL36 (mitochondrial 54S ribosomal protein bL31m MRPL36): null, systematic mutation set PMID:20967895
- MRPL37 (mitochondrial 54S ribosomal protein mL54 MRPL37): null, systematic mutation set PMID:20967895
- MRPL38 (mitochondrial 54S ribosomal protein uL14m MRPL38): null, systematic mutation set PMID:20967895
- MRPL40 (mitochondrial 54S ribosomal protein uL24m MRPL40): null, systematic mutation set PMID:20967895
- MRPL6 (mitochondrial 54S ribosomal protein uL6m MRPL6): null, systematic mutation set PMID:20967895
- MRPS12 (mitochondrial 37S ribosomal protein uS12m MRPS12): null, systematic mutation set PMID:20967895
- MRPS35 (mitochondrial 37S ribosomal protein mS45 MRPS35): null, systematic mutation set PMID:20967895
- MRPS5 (mitochondrial 37S ribosomal protein uS5m MRPS5): null, systematic mutation set PMID:20967895
- MSD1 (aspartate--tRNA ligase MSD1): null, systematic mutation set PMID:20967895
- MSE1 (glutamate--tRNA ligase MSE1): null, systematic mutation set PMID:20967895
- MSH1 (mismatch repair ATPase MSH1): null, systematic mutation set PMID:20967895
- MSK1 (lysine--tRNA ligase MSK1): null, systematic mutation set PMID:20967895
- MSM1 (methionine--tRNA ligase MSM1): null, systematic mutation set PMID:20967895
- MSR1 (arginine--tRNA ligase MSR1): null, systematic mutation set PMID:20967895
- MST1 (threonine--tRNA ligase MST1): null, systematic mutation set PMID:20967895
- MSW1 (tryptophan--tRNA ligase MSW1): null, systematic mutation set PMID:20967895
- MTF2 (Mtf2p): null, systematic mutation set PMID:20967895
- MTG1 (putative GTPase MTG1): null, systematic mutation set PMID:20967895
- MTM1 (Mtm1p): null, systematic mutation set PMID:20967895
- NAM2 (leucine--tRNA ligase NAM2): null, systematic mutation set PMID:20967895
- PDR1 (drug-responsive transcription factor PDR1): null, classical genetics PMID:17881724
- PDR15 (ATP-binding cassette multidrug transporter PDR15): null, classical genetics PMID:17881724
- PDR5 (ATP-binding cassette multidrug transporter PDR5): null, classical genetics PMID:17881724
- PER1 (Per1p): null, systematic mutation set PMID:20967895
- PET100 (Pet100p): null, systematic mutation set PMID:20967895
- PPA2 (inorganic diphosphatase PPA2): null, systematic mutation set PMID:20967895
- PPT2 (holo-): null, systematic mutation set PMID:20967895
- PRO1 (glutamate 5-kinase): null, systematic mutation set PMID:20967895
- QRI5 (mitochondrial 37S ribosomal protein mS38 QRI5): null, systematic mutation set PMID:20967895
- RIB1 (GTP cyclohydrolase II): null, systematic mutation set PMID:20967895
- RIM1 (Rim1p): null, systematic mutation set PMID:20967895
- RMD9 (Rmd9p): null, systematic mutation set PMID:20967895
- RML2 (mitochondrial 54S ribosomal protein uL2m RML2): null, systematic mutation set PMID:20967895
- RPB9 (DNA-directed RNA polymerase II core subunit RPB9): null, systematic mutation set PMID:20967895
- RPO41 (DNA-directed RNA polymerase): null, systematic mutation set PMID:20967895
- RRG1 (Rrg1p): null, systematic mutation set PMID:20967895
- RRG7 (Rrg7p): null, systematic mutation set PMID:20967895
- RSM18 (mitochondrial 37S ribosomal protein bS18m RSM18): null, systematic mutation set PMID:20967895
- RSM19 (mitochondrial 37S ribosomal protein uS19m RSM19): null, systematic mutation set PMID:20967895
- RSM22 (tRNA methyltransferase RSM22): null, systematic mutation set PMID:20967895
- RSM27 (mitochondrial 37S ribosomal protein mS33 RSM27): null, systematic mutation set PMID:20967895
- RTC6 (mitochondrial 54S ribosomal protein bL36m RTC6): null, systematic mutation set PMID:20967895
- SHU2 (Shu2p): null, systematic mutation set PMID:20967895
- SIT4 (type 2A-related serine/threonine-protein phosphatase SIT4): null, systematic mutation set PMID:20967895
- SLM5 (asparagine--tRNA ligase SLM5): null, systematic mutation set PMID:20967895
- SLS1 (Sls1p): null, systematic mutation set PMID:20967895
- SND3 (Snd3p): null, systematic mutation set PMID:20967895
- SNF2 (SWI/SNF catalytic subunit SNF2): null, systematic mutation set PMID:20967895
- SOV1 (Sov1p): null, systematic mutation set PMID:20967895
- SPS1 (putative serine/threonine protein kinase SPS1): null, systematic mutation set PMID:20967895
- SWS2 (mitochondrial 37S ribosomal protein uS13m SWS2): null, systematic mutation set PMID:20967895
- SYO1 (Syo1p): null, systematic mutation set PMID:20967895
- TOM5 (Tom5p): null, systematic mutation set PMID:20967895
- TUF1 (translation elongation factor Tu): null, systematic mutation set PMID:20967895
- TUP1 (chromatin-silencing transcriptional regulator TUP1): null, systematic mutation set PMID:20967895
- TVP18 (Tvp18p): null, systematic mutation set PMID:20967895
- UFO1 (SCF ubiquitin ligase complex subunit UFO1): null, systematic mutation set PMID:20967895
- VPS21 (Rab family GTPase VPS21): null, systematic mutation set PMID:20967895
- VPS33 (tethering complex ATP-binding subunit VPS33): null, systematic mutation set PMID:20967895
- YCP4 (flavodoxin-like fold family protein): null, systematic mutation set PMID:20967895
- YDL057W (uncharacterized protein): null, systematic mutation set PMID:20967895
- YDR521W: null, systematic mutation set PMID:20967895
- YER152C (2-aminoadipate transaminase): null, systematic mutation set PMID:20967895
- YGR219W: null, systematic mutation set PMID:20967895
- YJL027C (uncharacterized protein): null, systematic mutation set PMID:20967895
- YKL169C: null, systematic mutation set PMID:20967895
- YLR358C (uncharacterized protein): null, systematic mutation set PMID:20967895
- YME1 (i-AAA protease YME1): null, systematic mutation set PMID:20967895
- YMR084W (putative glutamine--fructose-6-phosphate transaminase): null, systematic mutation set PMID:20967895
- YOR199W: null, systematic mutation set PMID:20967895
- YOR200W: null, systematic mutation set PMID:20967895
- YTA12 (m-AAA protease subunit YTA12): null, systematic mutation set PMID:20967895
